# Adenosine/cAMP Promote Immunosuppression by Treg Cells

Organism: Homo sapiens
Source: Enrichr library Elsevier Pathway Collection
Set type: genes taking part in a curated pathway
Resource: http://www.transgene.ru/disease-pathways/

Genes (12):
ADCY9 ADORA2A CREM ENTPD1 FOXP3 GNAS HIF1A IL2 MIR142 NFATC1 NT5E PDE3B
